Organism: Homo sapiens
Source: ChEA3 tissue library, pancreas
Content: genes co-expressed with the factor in samples of this tissue

Co-expressed genes (300):
ZSCAN18, EBF4, HPN, DIPK1B, GIPR, PLD3, ARVCF, MLXIPL, IP6K2, EFS, C1QL1, CDKN1C, HES4, TMEM74B, AMPD2, SRRM3, RAB26, FOXA2, SLC29A4, SLC26A11, SSBP4, BRSK1, LRRC4B, MATCAP1, GPSM1,
JUNB, ZNRF1, WSB1, TMPRSS6, CYP27A1, CRELD1, NARF, KLHDC8B, ZNF775, NACAD, WHRN, CLDN3, MSI1, CAMK2N1, SMARCD3, SOX1, PTOV1, FAM171A2, RASA4, RTL8C, MNX1, STX1A, CXXC4, GRIN3B, EMID1,
TLE2, STX16-NPEPL1, CDC34, TAMALIN, FTCD, EPOR, ARF5, SLC25A29, SELENOW, GCGR, VWA5B2, MAP1LC3A, RCOR2, P3H3, NEURL1, BOC, GPC2, CADM3, PGM5P4, TUBB2B, TPGS1, KNDC1, CERS4, MAGED4B, PCSK1N,
AC007325.4, NINL, CALY, REC8, RGS11, PNMA3, C2CD4B, MCRIP1, METRN, CPNE9, CBFA2T2, PBXIP1, SHC2, GADD45G, PDLIM4, FGF17, DISP3, NAT14, CCS, SAMD11, CXXC5, GFRA1, FOXP4, FIGNL2, EGFL7,
GPR162, ADGRL1, KCNH6, ARID3A, DUSP15, F7, TMEM190, C19orf81, LLGL1, PPP2R3B, CPT1C, CCDC162P, ID1, VWCE, KDM6B, MAST1, CACNA1H, POU3F4, RASA4B, RP11-545G3.2, CELSR2, CACFD1, NLRP1, PI4KAP2, ARSA,
SERPINF2, HES1, LRCH2, RBP1, LRRC24, DPP7, PTP4A3, NPDC1, TMEM178A, ANKRD65, PCBP4, PPFIA3, CRTC1, RAB24, ZNF580, ULK1, RAB11FIP3, SYNGR3, TMEM37, RP11-599B13.6, EFEMP2, C2CD4C, AGPAT4, PROC, SDK2,
WDR86, NR2F6, P2RX4, ISYNA1, CEBPD, REM2, CBARP, SEZ6L, ADAMTS7, CPXM1, SPTBN4, FAM181B, SCAND1, TSPOAP1, CES4A, CRABP1, TMEFF1, KCNH8, SSBP3, NRXN3, AGPAT2, CHGA, P4HTM, IGDCC3, RNASEK,
AKAP8L, TRIM46, FBLN7, RAB11B, OBSL1, TMEM59L, PRR36, MARCKS, TP53I13, CLSTN3, CST3, RPL21P122, BTBD17, KISS1R, DENND2A, CRIP2, VANGL2, SYNE4, SMIM18, RHBDD2, GREB1, ZFTA, RPRM, RASD1, SPEG,
PDZRN3, CD99, RGS16, IRF2BPL, CDK9, PRKAB2, NEUROD4, STARD10, PPP1R35, RBPMS, DLL1, PCDHB5, SETD5, DCHS1, CR392000.1, HES6, NPM2, PSD, HES5, PAX4, LHFPL1, SSR4, ZNF513, PIN1, CAMKV,
SOX11, INSM1, CAMSAP3, PTCHD3P3, TMEM61, EVL, RALGDS, CCDC8, RBM5, DDC, MIF, B3GAT3, FAM131C, AC079150.2, NPW, ID4, GFRA3, CRB2, TLE5, BRSK2, PRDX2, DAPK3, NRSN2, MYL7, HS3ST4,
TCEA2, CAMK2B, CHST8, PHPT1, GCK, RP11-40A7.2, ROR2, H1-10, ADGRA1, GRIK5, CPZ, LMBR1L, NAV2, RGL3, STMN4, ZNF446, IFFO1, ZFHX2, UCHL1, MEX3B, ZNF764, HIF3A, VPS37D, SEMA6C, NDNF,
LUC7L, DOT1L, DPYSL5, DCX, DNALI1, AC104131.1, RPH3AL, USP20, GUCA1A, GPR173, PPP6R2P1, B3GNT8, KDM4B, NDUFA13, NHLH2, SLC25A27, LMO1, JPH3, ACAP3, UNCX, CRB3, KCNK17, DUSP8, MXD4, HSPB1

Transcription factor: MEIS3 (Meis homeobox 3)
